# Friedreich ataxia 1

Organism: Saccharomyces cerevisiae S288C
Source: Alliance of Genome Resources disease annotations
Evidence codes: IEA electronic annotation

A Friedreich ataxia that has material basis in homozygous or compound heterozygous mutation in FXN on 9q21.1.

Associated genes (1):
- YFH1 (ferroxidase): implicated via orthology, IEA based on FXN (Hsa), fh (Dme)

Identifier: DOID:0111218
Synonyms: FA1; FRDA; FRDA1; FXN-related disorder; FXN-RELATED DISORDERS
Parent terms: is a Friedreich ataxia
